# positive regulation of intrinsic apoptotic signaling pathway in response to dna damage

Organism: Homo sapiens
Source: Harmonizome dataset GO Biological Process Annotations
Set type: biological process
Association: gene-biological process associations from curated gene annotations
Measurement: association by literature curation

Any process that activates or increases the frequency, rate or extent of intrinsic apoptotic signaling pathway in response to DNA damage. (Gene Ontology, GO_1902231)

Genes (7):
FBH1 NACC2 PIAS4 RAD9A SKIL STEAP3 TP73

Link: http://amigo.geneontology.org/amigo/term/GO:1902231
